Organism: Xenopus laevis
Source: Gene Ontology annotations
Aspect: biological process
Evidence codes: ISS sequence or structural similarity

Genes annotated directly: acts upstream of or within, ISS (4):
taok2.L taok3.L taok1.L taok1.S

GO term: positive regulation of stress-activated MAPK cascade
Any process that activates or increases the frequency, rate or extent of signal transduction mediated by the stress-activated MAPK cascade.
Identifier: GO:0032874
Synonyms: positive regulation of p38 MAPK signaling; positive regulation of p38 MAPK signalling; positive regulation of stress-activated MAPK signaling pathway; positive regulation of stress-activated MAPK signalling pathway; positive regulation of stress-activated MAPKKK cascade; positive regulation of stress-activated MAPKKK signaling pathway
Parent terms: is a regulation of stress-activated MAPK cascade; is a positive regulation of MAPK cascade; is a positive regulation of stress-activated protein kinase signaling cascade
Regulates: positively regulates stress-activated MAPK cascade
